Set: lateral ventricle (part 1 of 2)
Species: Homo sapiens
Database: Harmonizome dataset HPA Tissue Protein Expression Profiles
Description: An internal cavity in each cerebral hemisphere that consists of a central body and three cornua including an anterior one curving forward and outward, a posterior one curving backward, and an inferior one curving downward. (BRENDA Tissue and Enzyme Source Ontology, BTO_0000879)
Set type: tissue
Association: protein-tissue associations by differential expression of protein across tissues
Measurement: protein expression by immunohistochemistry

High expression (550):
ATXN2, SMU1, FTL, PPP3CB, ENTREP1, CORO2B, PRDM2, APBB1, HS3ST1, VAMP4, TAGAP, BFSP2, CCDC175, MED12L, PROK2, RPL38, S100B, DLG2, ZNF711, AK5, OPA3, NDUFAB1, ADAMTS4, AKAP5, GPRC5A,
NEFM, FTH1, TMEM278, KPRP, ASPHD2, ACIN1, COLGALT2, GARIN2, SNRPN, LIPN, RRP1, TSFM, CELF5, NECAB2, WDR45, FLOT2, SCG3, CALN1, FTMT, SLC26A4, MBP, RNPS1, MS4A12, NKX3-1, TMEM144,
NRGN, COPS8, SLC17A6, GFAP, UGT1A6, NCDN, CRYM, LINC02915, MT3, NSMF, DIPK1B, SLC1A6, ZNF800, NECAB1, HAND1, CACNG8, CYB561D2, SLC1A2, SUPT3H, CSK, ALDH1L1, ANKIB1, ABL2, GLTPD2, OMG,
MOG, ADGRA1, NPS, TARS3, PRNP, PLCB1, OLIG2, KCNK13, CAMKV, GDPGP1, GIMAP2, ATF6, BTBD19, LINGO2, MXRA7, ERMN, CLN5, GRM4, DLGAP3, SH3GL2, DLG5, HOMER1, NR2E1, THAP3, ADRA1A,
SPRY3, ENO2, GAP43, SKP1, RTN4, HASPIN, ADO, ARL17A, ARL17B, KAT14, RRM1, GNB1L, ZSWIM5, PDZD4, TMEM31, IQCN, NOVA2, CDK19, SFPQ, SP9, ELAVL4, HAPSTR1, ADNP2, CPT1C, HLA-DQA2,
PLEKHG5, SEMA4G, CALU, PDE1B, GPR39, ATP11B, SORT1, DPYSL5, CCSAP, AMER2, ANKLE1, GABBR2, SF3B6, GASK1B, DENND1A, DSCAM, PHLDA2, CFAP47, SEZ6L2, MATCAP2, PRDM6, ARPP21, FABP7, PGP, SALL2,
CYP26B1, RPS6KA5, BASP1, RAB3IL1, GALNT17, IER5L, SEMA6B, L3MBTL2, TCTN1, TCF15, WASF3, PCDHB2, MOAP1, ACP7, LINC02908, NTF3, SRSF4, CTSD, ACOT7, MSS51, SLC35F1, LMNB2, SLC29A3, POU4F3, RAB4A,
DOCK7, MCTS1, PLAC1, DDX10, PTF1A, ANKFY1, FOXP3, BCAN, PHACTR1, MAPK10, SLC35F6, FAM53A, CAMK4, WDPCP, PCSK7, RAP1GDS1, KIRREL3, IRS1, KCNB1, FAM43B, OVOL1, FGF19, TSPAN2, SAP18, TTC13,
GIMAP5, KCNIP4, FLNC, MTF1, LOXL4, ARNT2, VPS36, DOCK3, ZNF415, SRPK2, NEURL1, WDR77, MAPK8IP3, TRIM2, TPP2, LRRC70, METTL25, C1QTNF4, ZNF132, DPY19L3, ALDOC, ANAPC11, TECPR2, KCNC1, CERS5,
ATP6V1G2, ANO4, ATP2B2, DGAT2L6, CAPZA2, CENPV, SOCS2, SOST, DBNDD2, CPXCR1, ELMO1, CNP, NOM1, KRTAP3-2, KRTAP3-3, GMDS, PXYLP1, RGS7, TXNL1, MYL10, RHOA, MAPT, KRT32, TOMM70, HPRT1,
TNXB, C6orf89, NANOS2, SDCCAG8, ZIC1, CHD6, LRPAP1, PARPBP, GPR61, SPRTN, PWWP3B, DNAJC19, ICAM5, ALDH1L2, ZNF311, RNF133, PSAT1, FBXL16, TSPAN3, SEPTIN3, HEY1, XPO7, P3H4, GATD1, CHP1,
B4GALNT1, ZNF777, DNAJC30, CILP, AMPH, TBK1, PRKAR2B, CELF4, MAP6, FAM241B, FOXP4, LYPD6, MANSC4, RTF2, OR4N4, STYXL2, MFAP2, FAM180A, C8orf44, SULT4A1, MAN2A2, NFKBIL1, DRAP1, ADAM22, MAP1LC3B2,
MAP1LC3B, STXBP1, RALYL, KAT6A, VPS33B, TICAM2, TMED7-TICAM2, BDNF, RUFY2, HCFC2, CACNB2, TRERF1, APLNR, H2AX, DCAF17, CEP97, SOD2, NACAD, SEZ6, EMP2, SPARCL1, CXCL5, NPSR1, TAOK1, PIDD1,
SIGLEC14, ARSI, WDR27, TCEANC2, TMEM170A, SMARCA1, BLTP2, ZBTB49, CCNC, KHDRBS2, EPN2, HRAS, HPCA, S100P, FAM151A, SNCB, GPR156, GMNC, KCNA3, FKBPL, IPPK, RNF44, FGL2, NSG2, BCAP29,
ST3GAL2, RAF1, C1orf56, DCLK1, CARNS1, LOC100507353, GRIA2, XKR9, TMEM123, ADTRP, RPL13A, QDPR, NXPE2, PRXL2C, CCDC102B, ZNF423, WAC, CEND1, EPDR1, LDB2, LINC02692, CA5B, IGSF21, CDKN1B, KCNK2,
AMELY, AMELX, ZNF282, SYTL5, HHLA2, BARD1, HSFX2, MAPRE3, ARHGEF17, CAMK1D, KCTD7, HAO2, ITPKA, ASIC4, ZSCAN22, PFN4, NOMO1, PZP, NEK4, OCA2, POU6F2, PITPNC1, CECR2, PPP1R15B, MRAP2,
ATP1B2, CENPF, TTC24, CRYGS, CACNA2D2, SNAP91, CBLL2, AURKA, ZNF699, PCDHGA11, PCDHGB2, PCDHGB1, PCDHGA9, PCDHGA7, PCDHGB7, PCDHGB4, PCDHGA10, PCDHGB6, PCDHGA8, PCDHGC3, PCDHGC4, PCDHGA4, PCDHGA12, PCDHGA5, PCDHGA6,
PCDHGC5, PCDHGA3, PCDHGA2, FREM3, NUP88, LIPI, ADAMTS10, POLR1D, ITPR1, LYRM9, CT83, RHBDD2, PRKCZ, HMGA1, ELAVL3, CA10, ERLEC1, NDRG4, SH2D5, CLDN11, LAMTOR3, MSRB1, PPP1R37, RTN3, MTA3,
FAXDC2, HCRT, BRPF3, KCNQ2, CALB2, PRKCA, MAPK1, SUGP2, RTL5, CNGA2, CRISP2, FSCN1, ADAP1, CRELD2, EMSY, AKT2, TPPP, DTNA, RFC1, NUP107, IL36R, KLHL32, TSC22D2, LSM14B, C19orf33,
LUZP2, C11orf58, ADGRG5, MRPS33, MROH9, MEF2C, DNAJC22, AMN1, ZNF37A, PARP10, VAPB, GAD1, PSIP1, EPYC, PRC1, GAS7, GADD45G, GNPTG, LRP1, PTPN5, TMSB4X, TPP1, KIRREL1, TRIM68, C3orf36,
SYT8, PTPRH, SPIB, NDRG2, S100A1, ZEB2, ZNF551, C9orf153, SMIM13, KDELR3, SLC1A3, PLXNB3, CFAP119, CEP19, ME3, CELF2, RBM28, PPP1R3C, PTPRZ1, PLEKHG6, MAGOHB, BCLAF3, PADI2, MAGOH, GDNF,
CAPNS1, DEFB113, TPI1, RP9, SHISA2, RBM33, HDIP1, PPM1K, CEP89, SLC10A4, RBM45, VAV3, SNRPD3, CCT5, GCNT7, VARS1, PFN2, GGH, SHISA4, MAP1LC3A, NACC1, MS4A3, CALM2, MIA, ERLIN1

Low expression (2934):
BBX, RASGRF2, ELF2, TTC23, GRTP1, SLC4A2, TUBG2, RGCC, SMPDL3A, DUS3L, MEX3D, CMPK1, TRIM16, TDRD1, PDAP1, RTN4IP1, ZNF71, KIF14, PPP1R12C, PPP6R3, PRKAA1, CCDC141, DMP1, FSTL5, SYT17,
UNC45A, P2RX2, EFNA2, DLEU7, PLEKHS1, CFAP90, STRAP, SIGLECL1, RNF141, DQX1, EIF3J, YIPF2, NAP1L1, TCF21, PALMD, EID1, FYCO1, FCHSD1, RNF20, OBSCN, THRA, ARHGAP35, SIGLEC8, ZNF646, NFKBID,
ZNF79, BTNL2, FCHO1, ASB6, TPRN, DAPL1, ZBTB5, GATAD1, KIAA0753, CRLF1, FBLN7, CCDC28A, CPSF4L, BSPH1, POLQ, GUCY1A1, IL1R2, CARF, SLC4A11, REEP5, FJX1, OPHN1, CCDC9B, ENTR1, EXTL1,
TRMT2A, MGRN1, ZBTB8A, TNS1, RTP5, STK36, SHISA6, HDX, TMBIM1, RABIF, FLII, LGALS9, FICD, RNF146, FUZ, VWA8, CCPG1, ANKRD24, RHEBL1, ELMOD1, SKIDA1, NHEJ1, FMO1, SERINC2, POLD3,
RAB10, ARHGEF15, ZNF516, GEN1, CYBC1, VCL, LOC102723646, STIM1, UQCC3, CPNE8, POLR2G, ASB8, LYPLAL1, GPATCH2L, XKR6, REXO2, VPS26A, TNFRSF10B, KIF11, NLRP7, GPR173, RANBP1, CSMD2, CLASRP, S1PR1,
FBXO44, OTUD6A, CD151, BST2, PLS3, DDX19B, TNKS, SSH2, ACTN4, BIVM-ERCC5, AJAP1, TEX22, DPF2, UTP23, CDK18, RSPH14, ERCC1, LSM8, SLC24A2, CSPG4, SEMA7A, MMP2, INTS10, TTLL1, BTN3A2,
B9D1, PHLDB2, NRSN2, CCDC121, ESRP2, LNX2, OSER1, NOTCH3, TYK2, GSPT1, SSC5D, EGFL7, ZFYVE16, SRPK1, C3orf62, MAPK1IP1L, USP22, ELOVL5, TPH2, TDRP, TAAR1, FAF1, EFCAB5, MFSD6, DERL3,
ZMYND10, MAP2K7, USP34, SGSM1, NTPCR, SPEF1, C2CD4B, TMEM109, DUOXA1, PRR15L, ATP6V1G1, P2RX1, TUBGCP3, TVP23A, STX4, UMPS, UFSP1, LGI3, PIPOX, CFAP299, SPICE1, USP6NL, TBC1D22B, ZRANB2, CCP110,
IFT38, SLC9A6, LINC02907, SLC9A5, RNF11, ANKEF1, RANGAP1, PHF11, BPNT1, HPSE2, AP4B1, ARPIN, TNFSF15, MLXIP, SERPINA7, HTRA3, PKD1L1, AREG, BBLN, NYAP1, TRIM40, ZSCAN9, NUDT1, DSCC1, STAT3,
RAB11FIP2, VRK3, NCAM2, SEPTIN9, OBSL1, ATP6AP1, DNAJC5, PARP4, NYNRIN, KIF13A, CDH7, MDH1B, GPD2, PPCDC, LRRC56, SALL1, IGSF22, ZNF700, ZNF69, ZNF763, ZNF439, ZNF440, MICAL2, PPP4C, MYOM2,
OTUD4, DNAJC3, MFNG, OR5T3, PCDH7, HPSE, CDKAL1, ERI1, CREB3L4, SPR, FIGN, CADM4, RRAD, DYNC1I2, SMIM7, ATP7B, IFFO2, RPL21, CCDC68, PTCD1, ATP5MF-PTCD1, ARHGAP17, C1QTNF1, RCC1, MOCS1,
INTS12, EEF1AKMT2, PHKA2, IFIH1, RIT1, ACD, TMEM131L, PHF6, SAMD3, MFAP3L, CHTF8, EDAR, SPATA31G1, SLC6A7, AK2, VMO1, DNAJB1, TCEA3, LRRC39, AARS2, TDRKH, ENSA, ZNF48, FAM9B, SLC16A3,
RNASE9, REPIN1, SHMT1, HSPE1-MOB4, GALNT10, FNDC5, TTLL6, DNAJA3, MCEE, PIF1, TBCA, CAPZB, NINL, RUNDC1, PCOLCE2, PRMT7, VCF1, CELSR2, CYBRD1, HEY2, COBL, PRPSAP2, KIF25, FAM186B, TBX10,
ELP5, ADGRB3, ZBED4, PHF23, DDX60, HCCS, CCS, ZNF383, ETV3, TRIM65, KLF17, CCDC73, TRIP4, CCDC140, NBAS, ARHGAP1, EPHA7, DLG1, LOC101929849, HTR7, MTRES1, ESCO1, PRR16, CHMP1A, POU6F1,
SLC12A4, SETD6, TLN2, KCNMB1, PRTG, LRCH3, OSBP, RNF113A, SLC7A6OS, CLCF1, ZNF512B, TMC2, DCPH1, TBX3, ZFYVE1, RNF181, CCDC89, GRIK1-AS2, ZNF749, HELQ, HSDL2, TOMM6, ERC1, SERPINB5, ZNF570,
SLFN5, ZC2HC1C, MIER1, DHRS7C, PHF10, BRD9, SRP68, CCDC127, TPT1, CIP2A, NPDC1, LRRC55, GALNT16, TRPV2, HGH1, HPS4, CALHM1, PRKAB2, SQSTM1, TMEFF2, FRMPD1, STRADA, YAP1, GAL3ST4, SLC22A24,
NIPSNAP3A, VSTM2A, C19orf47, C8orf34, FILIP1L, KLRG2, SEC24B, TOR3A, ZNF740, MICU1, GIMAP1, FAM187B, TBC1D24, UBE4A, CASP5, IGSF9, KLHL38, PRIMPOL, IQCE, FAM89A, LINC01554, TNFRSF11B, DRC11, TCN1, TIMM44,
TBX18, RREB1, DTX3L, LTN1, CASP8, TSPYL4, BMF, KRTAP8-1, ZHX1-C8orf76, C8orf76, CTNND1, STARD8, ATAT1, CDCA5, TRAPPC6A, SLC1A5, RHOU, DSTN, MAPK14, HMX2, EIF3F, SOCS6, RAB32, TPD52L2, NAV2,
CRY2, CNNM3, GPR142, STX19, TMEM177, CNOT12, MAP2K2, G6PD, NIPSNAP3B, PGD, NOL7, RHBDF2, CYP2U1, KLHL6, RNF135, PLK2, COL9A3, ZNF20, FAM78A, TBCEL, KANSL1, AFF3, SCHIP1, STK24, ACSL1,
PLA2G10, HDLBP, CRTAP, NSG1, USP14, YJU2B, HESX1, HDAC1, DENND11, TRIB2, SUPT20H, SLC7A2, FARP2, DUS2, BMPER, STOML3, TTI2, HIBCH, LAMTOR5, UBA1, ZNF10, MAPK9, ABLIM3, LENEP, TCIRG1,
DNAJC12, RABGGTA, YJU2, ZNF644, TCHH, CMKLR2, KCNA5, NECTIN2, SAMD4A, USP17L21, USP17L22, USP17L20, USP17L2, USP17L5, USP17L24, USP17L19, USP17L17, USP17L15, USP17L13, USP17L12, USP17L11, USP17L10, USP17L18, ADGRG1, PITPNM2,
ADARB2, COQ5, EME1, PMCH, APTX, CA7, SLC6A8, NSFL1C, HECTD1, ENPP2, NMNAT3, GDPD3, MAML3, SYTL3, SNX9, RSKR, NCLN, FAM89B, NUMB, ADH5, NCK1, GRB14, FER1L6, GARIN5B, LINC01548,
DEFB114, HSDL2-AS1, TLX3, COX8A, RESP18, PLEKHD1, G3BP1, GIMAP8, TRIM4, RGS4, TEN1, ODAD1, JPT2, KCNE4, ARFGEF1, MYOF, UCHL5, DEAF1, MINDY4, F2R, FAR2, DCTD, BTAF1, TBC1D5, ZIC3,
LGMN, MYLK4, MRPL4, IL7, CDC20B, CISD1, ING4, MINDY2, MAOA, N4BP3, SNX21, ZCCHC2, ZNF501, RASSF4, KCMF1, CDC42BPB, COX6C, HTR5A-AS1, CCDC172, SAMD11, CHMP1B, THG1L, MEAF6, USP47, PIEZO2,
COQ8A, ZNF329, ANKRD30A, MEGF6, NSD2, FTO, RIC3, ZNF696, PLCL1, PMM2, UROS, BRD10, SLC4A8, SHKBP1, MIB2, ST3GAL1, VAMP8, KLF9, CORO1C, IKZF4, TGFB3, WDR1, TMEM266, CCDC51, TTC12,
EIF4B, CYP1A1, ZNF618, TCEA2, SAXO1, TENT4A, GTPBP3, MIF4GD, EIF3G, PAGR1, ATP6V0A2, IGDCC3, MARF1, ATMIN, ELMOD3, DCPS, LOC100507670, SPRY1, SHPRH, DNAI4, CHMP7, C10orf62, DHODH, MAOB, BORA,
WDR75, MAN2B1, DSTYK, RASA3, APOLD1, HILPDA, CASP2, VMA22, TMTC2, RNF113B, LYSMD3, AHNAK, DPP3, CYP2R1, PTPRF, CCDC150, CPNE7, BPIFB6, CCKBR, GPALPP1, C5orf63, PAPOLB, FGF3, BCL2L12, JPH3,
ZNF451, SLC51B, FLRT3, PDSS2, PM20D2, LRRC3, RAB25, SIPA1L1, NPLOC4, UBA52, RBBP8, DIDO1, ARMC8, RPL12, REST, COX4I1, GABPB2, LRRC57, FERMT2, PROKR2, SUMO2, BNIPL, SERTAD2, SCUBE2, ADAD1,
FASTKD3, TIGD3, MCM3AP, NEURL4, BFSP1, STAT6, MAGT1, TUSC3, LAMA4, PRIM1, PTPN1, GMEB1, DEPDC1B, SYT16, ECHDC3, TTPAL, TNFRSF10C, NSUN7, GGA2, PCLO, STARD3, DVL2, GSDMD, TRIM49C, ATP1B1,
PDZRN4, PPIL2, RBL1, FZD6, AJUBA, PEPD, RIC1, CCR10, RIN1, LCN12, ZBTB45, GNA12, NDUFAF4, RIMKLA, FXYD2, MRPL49, CEP15, SAR1B, PXDNL, C11ORF48, SEMA4B, DIMT1, TMX4, CREB1, DDRGK1,
CDPF1, MN1, MMUT, ANAPC10, METTL21C, NUDT14, BSDC1, ZNF620, LRRC4B, SNRNP25, SFXN5, DISP3, SDHAF2, STEEP1, ETFDH, ARHGEF38, MATCAP1, OR10Q1, PACSIN2, TMEM170B, GLIS3, RPS6KA6, RIGI, CDC23, LSS,
TULP2, SLC4A5, BBS9, TRIM17, KDM5D, ELP2, PHACTR3, ARL13B, SLC35D2, BAG5, MCFD2, BCAT2, GPR176, ANO6, MRPL17, GARIN6, DCXR, ATIC, EXOC3L4, ZBED8, PRSS54, CCNT1, SETD4, TJAP1, PIP4K2C,
RBM7, SERINC5, ANKRD39, RTL4, YY2, DDIT4, EIF3B, IGSF10, CPT1B, GPC2, PPP1R14B, MYCBPAP, ARHGDIG, CD1B, UBAP1, MPZL2, RHOT2, USF3, CRACR2A, FGF9, ASPM, ZNF530, ZNF787, SPATA9, LGI1,
DDB2, ULK3, MED1, PABPN1, BCL2L2-PABPN1, HAUS6, C1orf159, PNP, RHBDD1, BTBD1, THAP9, TECPR1, RBP5, ARCN1, NUB1, SUCLG2, TRIM31, KBTBD7, NCKAP5L, MTFMT, TATDN2, PTTG2, NPVF, C15orf62, HSPA1A,
THBS1, ZC3H15, FKBP10, SKA1, MOK, GBE1, ZNF776, TXNDC9, NCAPD2, KLC2, CNKSR2, GP6, RALGAPA2, MRPL21, MCMBP, TIMM29, C4orf36, SLC25A37, TUBGCP6, FAM171A2, IREB2, BMPR1A, EYA2, PTGES2-DT, INPPL1,
MRPL20, NWD1, MRPS34, HECTD4, PGK1, SUMO1, HIRIP3, LDOC1, SH3BP5L, VASP, C20orf144, FOXC1, CDK7, SAXO5, RBMS2, ACOD1, APH1A, ADAMTS14, ADPGK, GMCL1, RMI1, SYPL2, STAM2, EMC8, POM121,
SPATA2L, ALS2, NCR3LG1, PIK3R4, COMMD2, RNF149, MLYCD, ARHGAP29, OOSP1, ZW10, DNAJC9, SYNE1, BORCS8, NIBAN2, GBGT1, MGMT, LRRC72, ANKRD37, PGPEP1L, AFG2B, FAM110D, ARL6IP4, DDHD2, CRISPLD2, SLC41A2,
ZNF45, ARFGAP2, ENAH, NAMPT, ZNF827, DHX16, DOHH, LRFN2, U2AF2, ARHGEF5, PYROXD2, HMGB2, NARS2, EFCAB14, BCKDHA, H2BW1, GPR135, FAM149A, ATM, CLDN22, CFAP418, NUDT6, TSR1, COLEC10, PACC1,
CUL3, ZNF596, HSPB1, MAN1A1, DAPK1, SNX30, XRCC6, PLEKHF2, CDC42EP4, PPM1M, RFTN2, TRMT5, MICOS10, KCNH3, SCO1, TMC7, GLRX5, RNPEPL1, CEBPG, FBRS, PRRC1, SPINDOC, GLS2, LINC02875, XIAP,
CLDN12, EIF2B4, KRT23, BLTP3A, TPD52, LOC728763, SDHAF3, KPNA1, MRPS17, LRRC8C, PLEKHG2, SMAD9, COPRS, SYPL1, PPDPF, ROBO2, RPP14, AZIN2, POLD1, MOGAT1, DNAJC2, ZNF677, FCMR, UQCC4, ZNF157,
ZBTB9, GAB3, MFF, GPR139, NOBOX, PTCH1, NODAL, TTC4, ZFAND5, ZBTB35, DDX6, SCUBE1, SLC4A1AP, REM1, SNAI2, TMIGD1, SLC7A5, MICOS10-NBL1, NDUFAF3, RERGL, F8, CDH12, GTF2B, PCBP3, ATP5MC2,
DIAPH2, ZMYND11, ZKSCAN7, FLNB, GBP4, MON1B, KRT24, SCRN2, EPHX3, PHAF1, PDE11A, RIMS4, LOC100509620, PREX2, SLCO4C1, SCP2, ZGPAT, CENPBD1P, SP6, ANKRD30B, MVB12A, XK, SLC22A17, ANKRD34B, ACAT2,
HYCC2, SLC20A1, RPS5, RPTOR, EXOC7, C1orf226, AMFR, EEF2, ABI1, PDZD11, DNAJC4, SLAIN1, PDCD4, PTBP1, DRC12, GJC3, P2RY11, PPAN-P2RY11, MIS18BP1, ZNF140, GPR75-ASB3, ASB3, ENOX1, ZNF26, HEBP1,
ZNF709, ZNF672, ZNF707, CLNS1A, C6orf52, RBMS1, UXT, UBE2L6, RPS12, STAT5B, HERPUD1, RUVBL1, ETNK2, RMND5B, TRAIP, ATP2A3, USP51, MACC1, DESI1, CNMD, EIF2B2, ZGLP1, TPCN2, IRS2, ESPL1,
ITGA3, ZNF626, UNC5CL, COG4, SIPA1L3, SCAP, NELFA, HDAC5, PAFAH1B2, LMO4, GEMIN5, CARD11, PIH1D1, GIT2, CTTN, TIMM9, AAGAB, MNMIP1, HLA-B, IPO8, FBXW5, UNC5D, DKK1, TNK2, MBD2,
KCNH2, RSPRY1, POMGNT1, NDUFV3, ASCC1, ZNF318, ATG4A, SH3GL1, EGR1, FLVCR1, CNOT1, MTPAP, BBC3, JDP2, MRPS16, FAM171B, SMIM20, ITGB6, NKX2-8, ATP2B4, GLB1, MTNAP1, CPEB1, GSC2, TSPAN9,
BCL7C, NEK3, ZNF70, ZKSCAN1, TAF9B, STX11, TIPE3, ASAP1, MGST2, ANXA3, TIMM17B, S100A11, CDK5RAP3, C8orf48, TRIM66, IARS2, FBL, SAMM50, TM9SF1, SYNE2, RNGTT, SH3D19, RAB1A, SLC6A13, DFFA,
SEL1L3, LRRC25, CPA5, USP45, ANKS1A, IRS4, PPEF1, IZUMO3, NCOA5, FEZ1, NDUFS3, P3H1, THUMPD2, DDO, DBX1, TMEM139, NISCH, H6PD, DZIP1, BACH2, UBXN11, THAP12, ZFP36L2, SLC26A10P, CTDSPL2
